Organism: Arabidopsis thaliana
Source: Gene Ontology annotations
Aspect: biological process
Evidence codes: IBA biological aspect of ancestor; IDA direct assay

Genes annotated directly (5):
- DIR6 (Disease resistance-responsive (dirigent-like protein) family protein): acts upstream of or within, IDA PMID:22854967 | involved in, IBA
- AT4G11210 (Disease resistance-responsive (dirigent-like protein) family protein): involved in, IBA
- DIR5 (Disease resistance-responsive (dirigent-like protein) family protein): acts upstream of or within, IDA PMID:22854967 | involved in, IBA
- AT4G11180 (Disease resistance-responsive (dirigent-like protein) family protein): involved in, IBA
- AT4G11190 (Disease resistance-responsive (dirigent-like protein) family protein): involved in, IBA

GO term: (-)-pinoresinol biosynthetic process
The chemical reactions and pathways resulting in the formation of (-)-pinoresinol.
Identifier: GO:1901599
Synonyms: (-)-pinoresinol anabolism; (-)-pinoresinol biosynthesis; (-)-pinoresinol formation; (-)-pinoresinol synthesis
Parent terms: is a lignan biosynthetic process; is a phenol-containing compound biosynthetic process; is a ether biosynthetic process; is a (-)-pinoresinol metabolic process
